Kinase: STK17B (serine/threonine kinase 17b)
Species: Homo sapiens
Database: KEA3, GTEx.coexp library
Content: genes co-expressed with the kinase across GTEx samples

Co-expressed genes (300):
PTPRJ SIRPB1 PATL2 ITGAL CD37 LINC00937 RELT PARVG CXorf38 TBC1D10C DOCK2 COTL1 VASP PLBD1 CD2 PILRA TRAF3IP3 VIM-AS1 C5AR2 MX2 NPL ZNF101 CSGALNACT2 FYB1 ITK
RNASET2 RASGRP4 CD300C RILPL2 IFNGR2 CLEC7A NCF4 CORO7 PLXNC1 IRF2 FERMT3 CARD8-AS1 SRGN CCR1 TPK1 GIMAP2 TYROBP AQP9 ADAM8 PSTPIP1 HLA-B GPR132 GPR141 RNASE6 MFNG
PADI4 IL18RAP CYTH4 ACAP1 TBXAS1 RPS6KA1 CD96 SIGLEC9 TLR8 TRAT1 HCST ADCY7 IGSF6 NCR1 CSF2RA TMEM71 C5AR1 LYN TREM1 IL12RB1 PTPN22 PLEK GPSM3 APOBEC3A NCF1B
SP110 DOK3 FCAR CTBS DENND1C ARHGAP25 PTPN6 CSF2RB ITGB2-AS1 GPR171 BTK SCML4 SELPLG CYBA CARD9 HSH2D ARL11 C1orf162 LILRA6 LITAF LILRB2 ARHGAP4 DOK1 LCP1 TLR1
SMAP2 PYGL CKLF CD300LF PIK3R5 DPEP2 CASP1 RAB8A TAGAP LAT2 FGD3 ARRB2 THEMIS2 CTSS PRKCD MYO1F RIPOR2 CORO1A BIN2 IGFLR1 JAML WIPF1 TXK ARHGAP45 NCF2
ZNF586 PIK3CD CYTIP TNFSF13B IL18R1 MEFV MYD88 RGS18 RNF149 ITGAM ZBP1 STX11 ITGB2 LINC00528 HBB LAPTM5 HBA2 RIN3 FGR HCLS1 ADPGK PROK2 ALOX5 APAF1 EVI2B
RIPK3 STK17A TNFSF8 VAV1 ARPC5 CEACAM3 DDX60L RHOG IRAK4 RAC2 UNC13D SIGLEC7 NCF1C AKNA LY86 CCR4 RGS19 FMNL1 RGL4 HLA-C LILRA1 RP2 ST8SIA4 GAPT CD53
H3-3A DEF6 JAK3 TRIM25 CYBB IKZF1 RUBCNL ICAM3 ANXA2R CRLF3 CD300A C16orf54 ZNF394 SYK CFP SNX20 ZDHHC18 TLR2 MSL3 CD33 ISG20 BST1 ARHGDIB SIGLEC14 PLCB2
TASL INPP5D ATG16L2 ITGAX CDC42SE1 CGAS FAM157A PIK3CG FPR2 IL27RA XPO6 CCND3 SIRPB2 OSCAR S100Z PGS1 ARPC1B EMB BCL2A1 LILRB3 SNORD89 SLA CYRIB RNF166 SLFN12L
GMIP MCTP2 NLRC5 FCER1G ELF4 MICB CEACAM21 HCK IFNAR2 AOAH CSF3R PSTPIP2 IL10RB TLR4 IL2RG LIMD2 WAS CLEC4A PTPRE DENND3 PTPRC IL10RA PCED1B-AS1 CR1 LSP1
GRAP2 STK10 CASP4 ARHGAP30 LRRC25 TLR6 SDCBP CYB5R4 IL17RA NMI AP5B1 CYBC1 CMTM7 SASH3 C19orf38 ZNF831 PSMB8-AS1 SIGLEC5 SIPA1 CD3G SPI1 ADGRG3 LCP2 SAMSN1 SCLT1
APOBR USP15 ARHGAP15 ADGRE5 PELATON RASAL3 ZNF230 UNC93B1 IRAK3 NAIP GMFG GPR65 STK4 APBB1IP ARHGAP9 PARP8 IFNGR1 CASP8 RINL ADGRE2 FCGR2A GRK6 LST1 UBASH3A MOB3A
